Organism: Macaca mulatta
Source: Gene Ontology annotations
Aspect: biological process
Evidence codes: IBA biological aspect of ancestor; IEA electronic annotation

Genes annotated directly (1):
- FCHSD1 (FCH and double SH3 domains 1): involved in, IEA; IBA

Genes annotated directly: involved in, IBA; IEA (7):
- A0A1D5Q2E8
- ABITRAM (actin binding transcription modulator)
- PLEKHG2 (pleckstrin homology and RhoGEF domain containing G2)
- HAX1 (HCLS1 associated protein X-1)
- PFN2 (profilin 2)
- ARHGAP18 (Rho GTPase activating protein 18)
- HCLS1 (hematopoietic cell-specific Lyn substrate 1)

Genes annotated directly: involved in, IEA (13):
- ARPC5 (actin related protein 2/3 complex subunit 5)
- CYFIP1 (cytoplasmic FMR1 interacting protein 1)
- CYRIA (CYFIP related Rac1 interactor A)
- ARPC5L (actin related protein 2/3 complex subunit 5 like)
- PAK3 (p21 (RAC1) activated kinase 3)
- GBA2 (glucosylceramidase beta 2)
- LATS1 (large tumor suppressor kinase 1)
- DAAM2 (dishevelled associated activator of morphogenesis 2)
- RASA1 (RAS p21 protein activator 1)
- BAIAP2L1 (BAR/IMD domain containing adaptor protein 2 like 1)
- CYFIP2 (cytoplasmic FMR1 interacting protein 2)
- CYRIB (CYFIP related Rac1 interactor B)
- ESAM (endothelial cell adhesion molecule)

Genes annotated directly: involved in, IBA (9):
ARHGAP28, ARHGAP40, COTL1, CTTN, DBN1, FCHSD2, PFN1, PFN3, UBE2D4

Further genes annotated to more specific terms (67):
FER, PRKCD, PYCARD, GSN, VILL, KANK4, CARMIL2, TWF1, VIL1, LMOD2, ARFGEF1, TWF2, LMOD3, CAPZB, SNX9, BAG4, CAPG, CDC42EP4, HIP1R, TMOD3, PRKCE, VASP, CAPZA1, BAIAP2, AVIL,
NCKAP1, KANK1, LOC695267, MYADM, ASB2, EPS8, CDC42EP3, CDC42EP1, LMOD1, SCIN, FLII, CAPZA3, MTPN, C7H15orf62, NCK1, BAIAP2L2, KANK3, SSH1, TMOD2, EVL, TLR9, ADD2, CRACD, CCL26, NCKAP1L,
TMOD1, CCL11, HIP1, ADD3, SSH3, SLIT2, KANK2, ADD1, CAPZA2, CCL21, CSF3, SSH2, ARF6, TMOD4, CARMIL1, NCK2, PTK2B

GO term: regulation of actin filament polymerization
Any process that modulates the frequency, rate or extent of the assembly of actin filaments by the addition of actin monomers to a filament.
Identifier: GO:0030833
Synonyms: regulation of actin polymerization
Parent terms: is a regulation of actin polymerization or depolymerization; is a regulation of protein polymerization
Regulates: regulates actin filament polymerization
Child terms with annotated genes: negative regulation of actin filament polymerization (40); positive regulation of actin filament polymerization (33); regulation of barbed-end actin filament capping (5)
